GO term: sulfate adenylyltransferase (ATP) activity
Species: Rattus norvegicus
Database: Gene Ontology annotations
Description: Catalysis of the reaction: sulfate + ATP + H+ = adenosine 5'-phosphosulfate + diphosphate.
Identifier: GO:0004781
Synonyms: ATP:sulfate adenylyltransferase activity; sulphate adenylyltransferase (ATP) activity
Parent terms: is a sulfate adenylyltransferase activity
Aspect: molecular function
Evidence codes: IEA electronic annotation; ISO sequence orthology

Genes annotated directly (2):
- Papss1 (3'-phosphoadenosine 5'-phosphosulfate synthase 1): enables, IEA; ISO
- Papss2 (3'-phosphoadenosine 5'-phosphosulfate synthase 2): enables, IEA; ISO
